Organism: Homo sapiens
Source: Probes & Drugs

Targets (24):
- CYP3A4 (cytochrome P450 family 3 subfamily A member 4): biochemical pActivity 4.4
- SCN7A (sodium voltage-gated channel alpha subunit 7): blocker; drug target
- SCN2B (sodium voltage-gated channel beta subunit 2): inhibitor
- FBXO3 (F-box protein 3): biochemical pActivity 4.78
- BLM (BLM RecQ like helicase): biochemical pActivity 4.65
- SCN11A (sodium voltage-gated channel alpha subunit 11): blocker; drug target
- SCN9A (sodium voltage-gated channel alpha subunit 9): blocker; drug target
- KMT2A (lysine methyltransferase 2A): biochemical pActivity 4.65
- MAPT (microtubule associated protein tau): biochemical pActivity 4.45
- PTPN11 (protein tyrosine phosphatase non-receptor type 11): biochemical pActivity 5.0
- SCN10A (sodium voltage-gated channel alpha subunit 10): blocker; drug target
- SCN3A (sodium voltage-gated channel alpha subunit 3): blocker; drug target
- FFP: biochemical pActivity 4.39
- SCN4B (sodium voltage-gated channel beta subunit 4): inhibitor
- ALDH1A1 (aldehyde dehydrogenase 1 family member A1): biochemical pActivity 4.4
- SCN8A (sodium voltage-gated channel alpha subunit 8): blocker; drug target
- SCN1A (sodium voltage-gated channel alpha subunit 1): blocker; drug target
- SCN4A (sodium voltage-gated channel alpha subunit 4): blocker; drug target
- MEN1 (menin 1): biochemical pActivity 4.65
- KDM4E (lysine demethylase 4E): biochemical pActivity 4.62
- SCN2A (sodium voltage-gated channel alpha subunit 2): blocker; drug target
- SCN3B (sodium voltage-gated channel beta subunit 3): inhibitor
- SCN1B (sodium voltage-gated channel beta subunit 1): inhibitor
- SCN5A (sodium voltage-gated channel alpha subunit 5): blocker; drug target

Compound: OXCARBAZEPINE
